embryonal carcinoma
Xenopus laevis, Alliance of Genome Resources disease annotations

An embryonal cancer that is a type of germ cell tumour that is located in the ovaries or located in the testes.

Identifier: DOID:3308
Synonyms: embryonal carcinomas; primary extragonadal embryonal carcinoma
Parent terms: is a carcinoma; is a embryonal cancer
Child terms with annotated genes: embryonal rhabdomyosarcoma (2)
Evidence codes: IEA electronic annotation

Associated genes (8):
- chek2.L (checkpoint kinase 2 L homeolog): marker via orthology, IEA based on CHEK2 (Hsa)
- rb1.S (retinoblastoma 1 S homeolog): marker via orthology, IEA based on RB1 (Hsa)
- ccna2.L (cyclin A2 L homeolog): marker via orthology, IEA based on CCNA2 (Hsa)
- fgf8.S (fibroblast growth factor 8 S homeolog): marker via orthology, IEA based on FGF8 (Hsa)
- fgf8.L (fibroblast growth factor 8 L homeolog): marker via orthology, IEA based on FGF8 (Hsa)
- ccna2.S (cyclin A2 S homeolog): marker via orthology, IEA based on CCNA2 (Hsa)
- inha.L (inhibin subunit alpha L homeolog): marker via orthology, IEA based on INHA (Hsa)
- inha.S (inhibin subunit alpha S homeolog): marker via orthology, IEA based on INHA (Hsa)

Further genes annotated to more specific terms (2):
- dicer1.L (dicer 1, ribonuclease III L homeolog)
- dicer1.S (dicer 1, ribonuclease III S homeolog)
